cuticle development
Macaca mulatta, Gene Ontology annotations

The chemical reactions and pathways resulting in the formation of a cuticle, the outer layer of some animals and plants, which acts to prevent water loss.

Identifier: GO:0042335
Synonyms: cuticle anabolism; cuticle biosynthesis; cuticle biosynthetic process; cuticle formation; cuticle synthesis
Parent terms: is a anatomical structure development; part of multicellular organism development
Aspect: biological process
Evidence codes: IEA electronic annotation

Genes annotated directly (1):
- DUOX1 (dual oxidase 1): involved in, IEA
